# Oviduct (part 2 of 4)

Organism: Homo sapiens
Source: Enrichr library Jensen TISSUES
Set type: genes or proteins expressed in a tissue or cell type
Resource: http://tissues.jensenlab.org/

Genes, continued:
MOB3C, ASCL4, PTPRF, LRATD1, ARHGEF28, ZNF852, GPR137C, E2F1, LPGAT1, ZNF550, DCBLD1, H2BW2, ZFAND4, AZIN2, ERI1, FAM13B, HELQ, TET1, ITGB6, NCOA3, PHAF1, CRYBA2, CCDC6, RTL10, DDX27,
AKR1E2, ADAMTS15, PDIA3, NCOR1, RPL15, TMEM117, OXSR1, ANKRD27, RPL38, PI4KB, ABHD8, AIFM3, VAC14, GRAMD4, EXD3, NRBF2, ZDHHC23, SEC16A, RAD51, LAYN, TNFAIP2, MMAB, STYXL2, AP2A1, MRI1,
TRAPPC6A, THAP6, CDC25C, CASC3, WDR35, RBM5, RSPH1, PILRB, ZNF155, ERO1A, RPTN, SFXN2, PITRM1, SUCLG1, RFX8, TBC1D30, DEUP1, NICOL1, SF3A3, PELO, LIG3, ADH1B, IRAK1BP1, ZDHHC9, RAB4A,
MSH2, SLC25A24, AFG2B, GNPTG, A6NFM0, SCFD1, PHEX, PDHB, KANSL2, STX6, PDE1A, SCN3B, DEPDC1, MSMP, HOXB6, EFCAB8, TMEM126A, AKR1C3, DNAJA1, PLEK2, HFM1, HIP1R, CFAP100, ID1, NUP188,
ZNG1A, GSTA3, RNASEL, GRIK1, TP53TG5, PABIR1, TSTD2, NEK9, PTPRR, ZNF519, PGPEP1L, CYP2E1, ADCK1, FEM1B, MB21D2, COPA, UBE2W, C9, BRAF, MAD1L1, APOA4, SLC2A6, IRAK2, PDE8B, HYDIN,
CCNC, PMVK, CDYL2, C16orf46, MDFI, ZBTB17, DOCK1, BIRC2, CRYGN, PPIAL4G, MIGA2, UQCRQ, ADPRS, ETNK2, KPNA4, BCS1L, NKD1, DEFB115, SIRT3, OXCT1, CDC34, ZNF282, CXCL14, PIH1D2, EXD1,
A8MV45, KBTBD2, TENM3, WDR76, GPR61, MAN2A1, ESPL1, TLR3, RPL18, SLC11A1, GRID2, PDCD6IP, FKBP2, VMA22, TGM2, LHCGR, THAP7, ZIC3, KCNH3, OAS2, NT5DC4, RXRB, USP5, LRRC8B, CNRIP1,
NABP2, BCL2L12, RUNX1, GPRIN3, H1-8, SMAP1, DYRK2, IFNA1, COPS2, COX6A1, ZNF740, NUDT1, SCARB1, PLEKHG4, GCHFR, GIGYF2, OR4P4, DRC3, NMNAT2, TOGARAM2, TCF21, FZD3, CST3, NUBP1, KLF3,
NDST2, TRPC3, DKK1, SIGIRR, GPSM1, FAM114A2, SLC19A2, ANAPC10, CES3, SEPTIN12, WWP2, NLE1, AK4, ASAH1, ZC3H3, ZRANB3, FAS, TMPRSS9, ZSCAN5C, TUBB2B, EXOC1, SIRPB1, SCRN3, NIBAN2, ZBTB37,
FAM222B, ARHGAP39, YIPF3, AAMDC, MRFAP1, BLVRA, KCNJ10, TIMM9, IZUMO2, LRRN2, HTATIP2, CRHR2, ATP8B4, RSPO1, HNRNPAB, SNX22, PPP2R3A, ZDHHC20, ZXDA, NDUFA1, GINM1, LAMC1, ATXN7L1, VPS18, ALG9,
PARP14, TLN1, MYEF2, HEMK2, ATP6V0A1, MMS19, RNPEP, TOMM20, ALDH4A1, MAG, RNF149, POM121, LCAT, KRABD1, TM2D3, TMEM143, RAB15, EIF2B1, HSD17B12, KRT222, PDCD6, POLD3, ACOXL, OTOL1, GARS1,
IFT122, EPB41L4A, RNF43, ITGA11, MAGOH, RNF4, GPBP1, SLC7A6OS, MPHOSPH6, B4DNW2, MAPKAP1, RPS10, FAM13A, FAM86B2, RASSF4, RBM10, CTIF, ZNF35, TMOD1, ZNF195, RSRC1, YP010, CLDN11, CDC42BPG, SEMA3G,
TOP1MT, ACOT7, KERA, PLPP3, ZBTB26, SNORC, NDNF, DNAJB7, IRX1, PALD1, PKD1L1-AS1, DALRD3, NIPAL1, EDA2R, PRP4K, MTFR2, INHBB, SLC44A2, ZC3H6, SOX4, TPI1, FCRL3, RNF19A, ARHGEF7, NTHL1,
CATSPERB, RPP25L, FOSL2, PGBD2, GTF2H3, ATP13A4, PRKN, TOP6BL, PRR15, FXR2, TMEM263, PRODH, RABL3, FARS2, DDX19A, CACNB4, GALNT15, TRMT1L, DYNC2LI1, ANKS1B, ACTR6, CCDC90B, KRT23, PIF1, PPP2R2A,
NRIP1, RNF17, ZCCHC9, TPR, CNTNAP1, TMEFF2, LINC01599, TSEN2, WFDC1, DAP3, CWC27, EIF5A2, PSMB2, ALDH16A1, YY1AP1, SLC2A1, TEX14, YTHDC1, PSMD1, RHBDL1, ZNF362, NAA38, C1orf87, FARP2, ALKBH8,
KCNJ6, UNG, SMAD1, SMC4, MAGI1, CLEC18B, CMC1, OPALIN, ABCD4, CST1, SLC35A2, POLR2B, LMNA, TSG101, SLMAP, ABHD6, PAK2, PSMB10, ARID3A, LDLR, SLC6A9, NIT2, CRIPT, SPAG6, SNX21,
DRGX, LGALS3, NUP88, COA7, ATP2C1, MOB1B, AGTRAP, FADS1, S100B, SULF1, RTL3, RARS1, SPHKAP, SLC35H1, SIK2, NGEF, SLC35B3, SYNCRIP, YES1, ZNF189, MMP10, GMFG, FAM193A, HNRNPU, SALL1,
PSMB3, CAMK1, KLHL32, EIF2S1, MACROD1, SCARF2, KBTBD11, PUS10, NKX2-2, PDZD9, FAM47E, ACTN2, RALGAPA2, PDPR, DTNA, NECAB1, FER, NCOA6, RSPRY1, SHKBP1, IFNGR2, DPF1, TNFSF10, PCDHGC4, SPATA31J1,
CCDC25, SLC25A5, SMN2, UTP6, LAMTOR1, RANBP3L, CCNT2, PTPN1, CYTH3, TUBGCP5, GLE1, BCL7C, NAB1, LRCH2, ABHD12B, XRCC5, TOMM22, DHPS, DPP9, SLAIN1, AMBP, ZNF358, FOXA3, ATP8A1, STEEP1,
IFI16, NDRG4, SLC39A3, NDUFS2, WWTR1, EVA1C, STS, UBXN4, ROBO1, TDRD9, HSD17B4, OAS1, CRTAM, CDC37L1, SYTL1, ARID1B, WWC1, RMI2, UBALD1, SCUBE3, RAP1GDS1, PRDM8, FDFT1, WDR19, ERAL1,
DKC1, ADAM8, RNF144B, ABCD3, MYRIP, OGFOD2, CPED1, MIER2, MCF2, PIGU, TPH2, ZNF598, MAPRE3, CCNY, RPLP2, TBCK, GSTA1, VSIR, ABLIM3, BRD8, TMEM233, CATSPERT, ITGAV, LINC01555, SPEG,
TMEM209, COL1A1, CCDC185, CMC4, MACC1, ADD3, WDR6, NAV1, PTER, CAMSAP2, PLEKHG7, ATP5IF1, SCD, C9J1J8, LRGUK, TAAR1, RTL9, MRPL9, MYSM1, KCNK3, DST, PIGS, LILRA4, RPSA, LARGE1,
GDAP2, AKTIP, TOLLIP, TBX21, MGLL, CCN1, NTN1, F2, FOXP4, PLPP6, TXNDC15, SIRAL2, AGO4, CERKL, MBD2, GASK1B, LRRIQ3, HMGB1, ANO10, TBC1D3B, AP4B1, TPRX1, ZNF638, EXOSC3, CTPS1,
NUDT19, FAM219A, SYDE2, ACOX3, ERMP1, PDE4B, CNTN1, SP2, SAMM50, RBPMS, LZTS3, HBS1L, DNAH1, CPT1B, CADM2, EIF2AK2, ESYT1, CLDND2, PUM1, MAP1B, C8orf76, EARS2, PSG9, TRDMT1, BORCS5,
DHX8, DLAT, TENT5A, CMYA5, CERS3, DYDC1, NAT2, CENPBD1P, IFNA5, UBQLN1, TIMELESS, HMGCLL1, ADARB2, ADCK5, CCBE1, ADAT2, SCYL3, BIRC5, ZNF547, BRF2, STX3, FAM78A, GSTA2, KCNH5, MLPH,
WDR81, BCL2L11, LINC02871, SPRY2, PPFIBP2, AUTS2, ZFYVE19, HSCB, EEF2, CDK9, ATAD2B, CCN2, GBA1, ERBB4, PML, ALKBH3, CLDN1, HMCN2, IRF5, KLK10, RAB11FIP2, POMK, EDA, BYSL, SYPL2,
PIKFYVE, ZMYND11, CHRNB1, PITHD1, EFNA4, GSDMB, GSTM1, MRPL11, EIF3K, DCST1, CSTPP1, DERL1, IL10RB, RBM48, NECTIN2, LGALS12, DNAJC3, ZCCHC10, DENND5B, CT47B1, CLEC18C, PPP1R3D, DECR1, GALNT2, ZNF585B,
NOG, TDRD7, AMY1A, ZAP70, PCDHB12, TEC, TRIM55, PPP1R13B, DNAJC14, MRPL53, ROBO2, GSTK1, ABCC12, AGAP3, UBTD2, CTSV, PNCK, FNBP4, CAMLG, HUWE1, SMPD2, ARL8B, PPP4R1, MLH1, FMNL3,
USH1G, EHD2, H3C15, LRIT3, CCDC184, SMPD3, SEC31A, RFC5, PCM1, CD274, CSNK2A1, ARMCX4, BAHCC1, VENTX, C1orf141, TUBB4A, MBD1, TCHP, TMEM192, SRD5A3, CDV3, PPFIA2, BTN3A3, KLHL38, DCAF8,
DACH2, SRFBP1, ZBTB7A, RBM8A, EMC3, CCDC190, GCNT7, ING4, ZNF263, TIMM29, APC, SON, RPL5, MAGEA4, KHSRP, IGSF3, CFAP20, SEMA3A, SLC25A21, TMEM139, CD300LG, LDHB, YBX3, SMTNL1, GJA5,
CEP120, SHROOM3, TACC3, NADK2, UQCRC1, ATP6AP1L, BBS9, MSN, CDK16, GJA9, MTRF1L, ALG10, NAT8, B3GNT7, ARL14, AJM1, WRNIP1, AKAP17A, RNF157, CAPS2, SSTR2, MIS18A, UST, ITPRID1, DDX52,
C1orf198, GNB4, ADPGK, P4HA2, H2AC20, B8ZZR3, LRRC17, CBR1, METAP1, HCFC1R1, ZSCAN31, MRPL22, GJD2, BAD, GNRH2, CUL1, BBS7, TSPYL6, TUBA3E, ANKRD18B, HPS6, RGL4, MEPE, GPR176, RPS16,
RBP7, PTPDC1, ERAP2, MTA2, MYO18B, GP1BA, FKBP15, ZBTB41, GOLGA4, BTBD18, ALPK2, SLC7A2, TTLL10, SERINC4, CES2, FAM111A, SIRT5, RUFY1, DUSP29, LBP, ZNF599, SLC29A2, QRFPR, PRORP, ANXA2,
CT47A2, WNT4, ZNF532, PGBD3, DCLK1, ARMCX1, ABHD4, L3MBTL4, NLRP14, FLII, C8orf33, KIF6, CD99, TAF1, ADORA3, WWC2, OR10G3, SP4, LELP1, BTG1, PLAU, ZDHHC7, ZDHHC17, STAMBPL1, TIMP4,
SBDS, TOMM40, TAX1BP1, ZSCAN32, SLC39A8, HSPB8, CLK4, RAD17, CNR2, MMAA, ZNF276, RPUSD4, SPIDR, DNAJC1, CNOT1, TMEM138, SNN, UAP1L1, TRIP12, LIMK1, TECPR1, PLK4, GFI1, GALNT14, SEPTIN6,
WDFY4, B3GNT3, ZNF610, SGSM3, FKBP14, DIP2C, IL2, CACNA1S, PSEN1, SNED1, MARCHF4, HBB, DUSP6, ETV5, PLEKHG4B, OGG1, EFNA1, CRYBG3, TRAM2, INF2, AASDH, C10orf120, BRDT, PGD, CCDC121,
SOX9, COPS4, IFITM2, TRIM60, EEA1, HSPD1, SHOC1, POLR2G, LAGE3, UQCC3, RINT1, C2CD3, AAGAB, PCOTH, HYAL4, ASB13, DUSP9, FAM217A, LRCH1, Q5VXX5, MMGT1, ENPP3, HPS4, THEM6, RAB29,
BRD10, BANF1, DDX19B, EPB41L3, AHNAK, ARLN, RPL23A, ST8SIA4, FBXO45, ZNF707, FRMPD4, LGI2, LINC02089, RAP1A, C5orf46, HSPA8, ARL6IP6, NANP, IFNA4, ACOT9, FANCE, ALOX12, CHTF8, PDZRN3, PHKA2,
PRKD1, CDC73, RALA, ZNF581, DTX1, SPATA32, PTGES3, CCDC144A, RPS6, HEATR6, SEMA4B, SLC46A2, PCSK2, RPS3, PADI2, USP2, STK26, FBXO38, SLC23A3, RHOD, SERPINF1, SDC2, TTC17, CIMAP1A, LRTM1,
CRAT, LRRTM3, RRBP1, ITFG2, CCDC88B, DEFA5, GDAP1, NIPSNAP2, ASMTL, WDTC1, COA4, ZNF789, YBX1, FAM161B, TRIM38, ZNF90, CCDC7, BSPRY, AK5, PIERCE1, RRAGB, TSHZ1, CCT2, DNAJA3, GRK4,
FAM216B, AGBL3, PPP1R9A, ZNHIT1, MECR, ROPN1B, NLRP4, C1orf220, ABTB1, FIS1, BCL6, JPH1, CAT, MRPL19, STON2, TMCC2, BBS1, LBH, ZNF354C, WWP1, CYB5B, PKNOX2, DSCR8, MYO7A, CCDC180,
ARMH4, PRAMEF19, APLNR, SPATA18, SLC13A5, CDH18, EIF2B5, ZNF620, MAN2C1, CASP3, ARHGAP18, FCMR, KCTD9, NLRP10, UFC1, TUBA8, NPB, TMCC1, DDX6, ETNK1, PIGQ, MAPK6, GSAP, GK5, TXNDC8,
CD47, VEGFA, SENP1, C19orf53, TASOR, RBCK1, TTC23, TLN2, APMAP, RAP1GAP, WNT8B, JMJD4, CTSB, CHDH, PSMC5, ZNF677, ERC1, KLHL15, SKP2, RFK, OR10Q1, FIP1L1, WDR47, STAMBP, PDZD2,
WNT9A, FSTL4, C11orf87, SIDT1, BCAR1, FLRT1, P2RY6, BMX, PA2G4, SCLY, ING1, KLHL26, BICD1, ZNF711, SELENON, NAA80, PTGR2, CAMK1D, SLC6A11, STK11IP, RPA1, FCF1, NR1D1, XPNPEP1, SLC9A5,
MASP1, SLC8A1, NUCLEOLIN, DDX23, KCNMB2, MAP3K15, SREK1IP1, EIF1AD, HINT3, BLNK, RXRG, ANGPTL1, HDAC4, S100A2, HNRNPD, MDM4, PLPP4, CDC7, NRROS, COLGALT2, SLC22A14, SERPINA3, QPRT, PRPF4, INAVA,
GJD4, CNOT10, ARL6, PPIE, RBM23, PDIA6, DIS3L2, MXI1, ST6GALNAC4, TACO1, SSBP2, POFUT2, CLMP, MAD2L1, C6orf62, BMP6, KANSL1L, SNRK, PP13004, PRKACB, RGS11, MTM1, USF3, METTL4, AMZ2,
ADD1, MIPOL1, MAP10, BDH1, ABCC8, HM13, LUM, MRPL48, MBOAT2, SCML1, EFCAB5, PABIR2, ZNF326, TAS1R3, GALNT13, TFB1M, KLHL31, SOD1, CDC23, HNRNPA3, ARHGEF17, ZNF175, OXA1L, CLPX, TNFSF15,
ENTPD5, PIR, ADAMTS12, SMU1, CHCHD7, ERICH2, TRIM14, SAFB2, DKFZP779J2370, CEBPG, CDCP1, RPUSD1, WDR18, ITPR3, SETD2, SIGLEC9, ELOA2, PRKCE, SLC22A7, UVSSA, ALKBH1, PDZK1IP1, GTF2E2, CNTNAP4, HNRNPH1,
RIOK2, SLC47A1, UBTD1, RPL11, PAK1, ZC4H2, CASP16P, MRPL4, ADCY3, FAM170A, GAS1, SEMA6D, LGI1, RNF11, STEAP3, SP110, MXRA5, LAPTM4B, ARHGAP10, ZNF217, PDCL2, UPF3A, DGUOK, TSR2, TUBB6,
CDC45, MAP3K12, STARD13, STXBP5, FETUB, SSX4, GPR180, FIBP, EPS8L2, USHBP1, CAMK2D, CDK1, MT-ND3, SH3YL1, PSMD12, VTI1A, ZBED10P, PACS1, SLC16A12, RNASE10, KRT4, PPIH, SH2D7, RNASE11, OR4C15,
BCKDK, FASTKD4, SPNS1, ARMC8, PPP2CB, CDH4, STARD8, TRAIP, VPS41, ELK1, REV3L, ASB10, INSRR, TBC1D8B, RGP1, ATP11A, CA7, CIPC, DARS2, NEIL1, XK, CARMIL3, F11R, YK019, AK096379,
GPR62, BRI3BP, RANGRF, AAK1, DEF6, OAZ2, NOL7, ACSL1, TGOLN2, MCAT, MMP2, ABRACL, GGT7, KIAA1755, PAIP2, ATP7B, FOXD4L1, B9D1, LAMTOR3, TMED2, GRB7, SUGT1, AFAP1L1, CEP290, MSX2,
RBMS1, XKRX, CFAP144P1, BKGD, GOLT1B, MACROH2A1, UBE2U, MAB21L3, ZCCHC24, PLA2G4F, ERCC4, SPAG5, COASY, WDR64, SETD4, TRAFD1, OGA, SDSL, ABCA9, CCIN, CEP126, C10orf55, SLC5A9, CCNL2, NKX3-2,
FAM110C, ADAMTS13, TMIGD1, H2BC17, SGO1, B4GALNT4, PHF21A, MALSU1, EN2, RBM46, SH3KBP1, FAM234B, PES1, COX11, MED10, IBA57, LCORL, FAM167B, AKT3, GNB1L, CLPSL2, SPTA1, GNE, SCGB1D2, E7EN36,
RRM2, SOX11, SBNO1, RSPO3, TM9SF4, POGLUT3, UVRAG, RAB32, SRSF7, SH3BP2, BPIFB6, ASXL3, ARHGEF38, SEPHS2, LAD1, ANGPT1, MYOG, LMNTD2, CST2, P4HTM, SLC39A13, KLF17, FAM187B, PSMA1, KDELR1,
TP53RK, NFIL3, FAM81A, EZH2, CHGB, NOTO, H2BC15, REPIN1, INPPL1, RNGTT, INTS6L, PTRH1, GJC3, ATXN7L2, PILRA, SAT2, RUVBL1, MED24, CD86, PDK1, ODAD2, GBF1, FAM81B, GLS2, OR4K1,
ZNF124, CUL4B, SOX7, C4orf51, IRF8, TUBA1C, ALDH5A1, F8, CBR3, TBC1D13, SRP54, ZNF717, PARD6A, RNF8, ATG16L2, LGR6, FFAR4, DNAJB13, SAMD4B, ADAMTSL4, PHTF1, CTBP1, CFAP206, B3GAT3, PRKAR1B,
GSTT1, CDHR3, DEK, AGK, ABCA3, SLC27A4, TMEM215, HPCA, GABRA4, PHF6, SRC, RNF138, LHX6, PPP2R1B, ZNF181, AL137798, PRDM14, RAB6A, KRT24, ZNF250, TMEM70, CGAS, KCTD16, ETNPPL, BMF,
GABRA6, GUSB, ARL5B, CCNT1, PRRT3, FRMD6, AK1, HEATR9, DHX36, PLGRKT, ANLN, NAP1L1, PKD1L1, MYH11, RASA1, PTPN23, HSPA13, DDX17, LRRC37A2, DEAF1, FSAF1, LRRC2, HNRNPLL, GUCA1B, LOC100131514,
TM9SF3, FBP1, LZTS2, SRP72, PI4KA, PIPOX, TRAPPC12, NET1, NRP1, ABCC11, ZNF701, PHKA1, BOD1, ACVR2A, SF3B6, ACSBG2, OR1B1, TOP1, LINC01545, GPBAR1, PPP1R14D, SETD1A, CMTM8, PRSS57, ITPK1,
LATS2, PFDN2, GRIA2, KCNK6, MTA3, UQCC2, SPATS2L, RPS6KA4, C14orf93, GTSF1, CCN4, RASSF1, GADD45G, ABCA1, DUXB, VLDLR, NFATC2, TM9SF1, BHLHE23, BSPH1, CAPG, NMD3, PABPC3, ETFB, PEX10,
HSPA5, CA8, ZFP3, DDX50, MELTF, PPP1R16B, MYLK3, ZNF543, STARD5, RAC1, SAMD9, FAAP24, CHRM3, OSMR, ZNF18, MNMIP1, ANAPC7, ACSBG1, RABGAP1L, TMC5, HYI, TRPM7, USP43, ADM2, UBA1,
PABIR3, ARFGAP1, WTAP, HOOK2, ECHS1, MRPL24, LACTB2, SYCE1, CASP8, SCARB2, B3GALT5, ZNF559, MAOA, SVEP1, COQ7, PHC1, RHBDD3, H2AC1, HMCN1, MFHAS1, CCDC160, STX4, NUDT6, RPL21, RFNG,
ARHGAP20, GARNL3, GSPT1, MRPL54, HOXA1, NFKBIB, DUSP5, RNF14, TNIK, CCNJ, TYW5, SYTL3, DCAF4L2, RAP1GAP2, ARID1A, HPSE, CLIC6, SYNC, LRRC8D, ZKSCAN4, RERE, GATA1, LYSMD2, ZDHHC3, PACC1,
COX15, NEUROD4, REV1, SRSF6, SERPINH1, SMAD5, GPN3, COQ3, MGAT4A, KBTBD4, OGDH, CSPG4, PRICKLE4, OSBPL11, ZNF443, DNAJC6, SLX4, HSD17B11, TMX3, SLC6A3, WFS1, AHCY, PAPPA, ITM2B, PWWP2A,
POLRMT, SWAP70, KMT5B, CFAP53, ECM2, IRX6, TOR1B, PCED1B, MAP3K1, PRKAB1, PZP, TGIF2LY, NEUROG3, COPB1, HEPACAM2, G5E9X9, CLCC1, RNF20, APCDD1, SP6, METTL25, CDC50B, HOGA1, FGF1, TFE3,
GRIN1, MRPL17, CATSPER2, CPLANE2, TIFA, PDE12, FBH1, PLCXD3, CREB3L1, VCPKMT, SUMO2, AP1S1, MICAL1, TGDS, NPAS2, FAM169BP, SMARCA2, RBL1, NEK5, PIK3CB, AHCTF1, SLC2A3, BTNL9, INTS1, PRR23E,
RASGEF1B, SHMT2, NANOS1, CDC20, GJB1, KCNF1, UQCRH, CCDC85C, MINDY2, ALPK3, GPR135, KPNA6, SKOR2, TATDN3, TRMT61B, AKT1S1, FHL3, MCRS1, LENG9, OPRK1, NKAPD1, ZNF280C, SYNE2, RPAP1, SPZ1,
MARS1, KDM5B, LARP4B, EPHB3, EIF2D, SLC24A2, EPHA6, LRRC46, SIX5, URB2, SGTA, MAX, MICOS10, INTS12, TMEM254, NFATC3, ITGBL1, ELP4, CERS5, UPK3A, AQP7, CDIN1, GGN, SSH3, TUBB1,
INTS15, NOL4, R3HCC1L, VNN3P, LENEP, NBEAL1, TADA3, POP5, PLEC, KCNG2, CTDP1, FCHO1, NR3C2, ATG3, ZNF76, H1-0, MED19, FURIN, MYH7, ALDH3A2, CCDC120, LSMEM1, PLK1, SEMA5A, KCNC2,
GOLGA6B, FBXO44, EMILIN2, CSDC2, STEAP1, CDKN1C, GPR101, LY6G6D, FUCA1, SNAPC4, PMCH, ARNT2, EML5, ZNF549, METTL21A, PSMB1, TREX1, CCSER1, USP22, LRRFIP2, TAC1, ZFP14, TP53AIP1, KCNJ15, ADAMTS6,
HNRNPL, NUDCD2, SACK1F, RANBP1, TSSK3, CDKAL1, AKR1B1, SYVN1, MEF2A, ZNF593, HOXB3, PARP8, WNT16, SAMD12, TM4SF4, NKX2-8, CCDC30, GGNBP1, ESF1, ZNF84, ZCCHC2, ADM, SEC62, IFNA2, SPDYE4,
ANK3, ZNF812P, TTC5, PHF13, EDEM1, LMO4, KDM5D, PRRX1, ZSCAN9, QSOX2, CIMIP2B, DLX2, ARMCX6, YEATS2, CFAP74, CCDC17, RALY, TP53I11, GTF2I, HS6ST3, ELF4, LIFR, VRTN, CERS4, RUNDC3A,
CYP4B1, ADTRP, DRC9, DUSP14, HECTD2, DDX3X, SEZ6L2, PEBP4, CYTH1, PKP1, FRZB, GPHN, DYNC1I2, KDM7A, P2RX6, KLRB1, KRTCAP3, TBC1D25, C1orf174, PROM1, PTGS2, H2BC21, POTEC, GALNT1, MICU3,
KIF17, EIF4G2, NEK4, ANKRD46, TRAF1, ATP2C2, TBC1D23, FAM117A, SCGB1D4, ZNF573, PLEKHN1, B5MC12, TNIP3, CLIP3, PDLIM4, TMEM196, PLA2G15, TNPO1, GOT1L1, TMEM88, CTSD, CAND2, CCDC97, AASDHPPT, PRKACG,
MAP4K5, SPX, TCEAL7, CYCS, TULP2, CTNNBL1, WEE1, PTEN, F7, CEP295, MEIS3, CDC37, NR1D2, CCL23, FBXO43, KLF16, NCOA7, CAPN12, AJUBA, B3GLCT, NEU3, ZGPAT, ZC3H12B, LARP6, PRRC1,
PM20D2, FKBP10, MYH6, IFNA21, ISY1, SFMBT2, ARHGEF5, RCC1L, TGM3, CDK19, FGFR1, CEP131, FGF7, TMEM161A, ADGRG4, FLRT3, PDE3B, SOCS2, MPRIP, GIN1, USP9X, CHAMP1, CD4, POTEH, MCM5,
PYURF, ABCB5, ECHDC2, CUL3, NIF3L1, FAM174C, CDC42SE1, DPYSL3, PRKD2, PRPF8, DIABLO, ZCCHC8, MYO3B, KDSR, ARL4D, TMEM71, ISM2, RAB2A, TRIM13, PRELID2, DFFB, AKAP8L, DKFZP666M039, RPP38, PCDHB4,
DRC10, CRTC1, H2BC3, LRCH4, HPS3, VPS16, MMP16, CD82, ZBTB10, ASB3, PCNX2, PDCD10, MAP3K8, SERPINB12, NRSN1, BBLN, NDRG1, GLRA1, LETM2, CCDC13, CCDC93, FUNDC1, GLI2, RNF113A, COLEC11,
VWCE, FAM171A2, UTP23, PCCB, SYT9, PCK1, METTL22, ZNF607, HCRT, APLP2, DPY19L3, RAB13, PDIA4, GNA14, RBM38, TPD52L2, MDH1, RMDN3, SLFN5, NID1, CTSC, DVL2, MLLT3, JMJD6, LINC01549,
DOP1A, ADAMTS9, SLC6A14, INSYN2B, KDM2A, UBE2L6, SBNO2, CD1B, EPHX4, SLU7, AGTR2, RIPOR2, WDR20, ACBD5, SLC4A5, ADCY6, CACNA1D, ISLR, PTAFR, SLC22A2, NUP155, PRSS48, EXOSC2, TBL1X, KAT2A,
ACTL6B, MEI1, DCAF1, FKBP7, ZNF584, GSTO2, HMCES, DIPK1A, HDLBP, KSR2, COX6B1, CPLX4, FANCI, LARP7, NEMP1, API5, TAF7, ZNF267, MEGF9, ACTR2, DNAJC16, WFIKKN2, BCAS3, RSPH14, CNTN2,
ROGDI, GLOD5, BCKDHB, CDK2AP2, AARS2, PPHLN1, HILPDA, EPHX2, GPT, ATP6V1G1, MSH6, GPRASP1, FAM180B, RMND1, BBS5, MYO18A, GJA1, CCDC134, OXCT2, STAC2, RPUSD3, NUBP2, MAGEH1, WBP4, BCLAF3,
NCAM1, DHX29, ANKRD16, PCBP2, ACIN1, ACSL6, MYOC, PINK1, JPT1, FOXD4L5, CERT1, IGF2, SLC12A4, CRTAP, CHRD, TAOK3, PODNL1, RIN2, LYPLAL1, NOL10, SF3A2, PDCD2, LMBRD2, TNN, TMEM268,
TBC1D32, RAPGEF4, SNCAIP, TBC1D8, CNPY1, UBXN6, USP6NL, MCMBP, UBE4B, ZNF846, SLC35E2B, MCF2L2, USP10, GAL3ST1, DRAXIN, MOGS, RRH, FAM180A, HEXA, CCT8L2, NUDT22, NHERF2, ZBTB2, TIMM44, CTRL,
EIF2B4, RAB34, MRS2, TMEM132C, HES3, MTERF2, ENTHD1, GPR139, NEK6, MMP3, MFGE8, ATP2A2, DUSP15, MIB1, GABRE, DBF4B, CWC22, ASPH, PTPN3, CCDC102B, ZNF586, LRTM3, RSAD1, POFUT1, PCARE,
LYG1, CCDC18, CPXM2, EEFSEC, C9J9V8, PRDM4, MAP1LC3B2, RBM18, MSRB3, FXN, ZNF507, PRM3, ZNF691, HINT1, SMAD9, COPG1, PSMD6, TATDN2, TRMT2A, PDS5A, HIP1, PODXL, SETX, HNRNPR, DENND1C,
ZNRF1, DLD, CENPA, CIAO2A, LONP2, LPAR2, HDAC5, RIIAD1, OR14K1, OOSP1, AFG3L2, GLMN, RRS1, NCBP3, PRSS33, CLPB, ADAD1, OCRL, SLC19A3, TMEM89, SPDYE2, KLHL36, RO60, RAI14, MVP,
COMMD2, PLD2, SDF2, CEP76, PTPRQ, UXT, BAIAP2, IFT81, RNF213, GUCY2F, ARL6IP4, RABIF, CD226, NETO2, UNC93B1, SEL1L, P2RX4, CLRN1, COMTD1, CARTPT, SH2B3, GOLGA8R, STAT2, NUB1, TOMM34,
MCPH1, NPSR1, IFIT3, GABRB1, VAV2, AHI1, CLP1, ITGAE, ABCF3, CYGB, MLLT1, POTEG, HECA, IFT22, SH2D5, GMCL1, LRRC56, GPATCH4, ANXA7, ROMO1, TTPAL, CHODL, SNX29, KCNH8, GORASP2,
PGAP6, RAC3, MAGIX, LAMA1, BARD1, RGPD6, NDUFS3, GRPEL2, PLLP, TMOD3, LAMTOR2, NCSTN, TPBG, LINGO2, SCN2B, PTAR1, CARD6, SMS, ZNF609, LOC100506127, SHROOM2, VPS26A, GRIA3, NALCN, NCK2,
ZNF787, KCNK16, WNT8A, STARD4, SUMF2, ADCY2, HSD11B1, TBC1D9, EYA2, ECE1, EFHC1, CCDC127, NDUFV2, COL6A2, STRAP, DUSP8, HSD11B2, C5orf52, OTUD6B, KIF5A, TRIM52, ASS1, CD44, HROB, DYRK4,
UNC45A, STKLD1, FAM199X, DSC1, CLDN5, MUSTN1, RPP40, HMGCR, FMO3, DOK6, E7EPV4, CASP6, EIF2S2, MLIP, VCL, NDOR1, IGBP1, SH3D19, MMUT, NUAK2, DICER1, SGK1, DPY19L1, NME9, GNG2,
RUBCN, CARD19, DHRS9, ZC3H14, PTPMT1, GRIK3, SCP2D1-AS1, BARHL2, DPP10, SNRNP27, EPO, TMLHE, FAM153A, CRKL, RLN3, RHBDD2, ADA, WDR25, TNFRSF19, CCDC116, ASTE1, NKD2, ZNF655, TNFSF9, NDUFAF6,
DOHH, CYREN, ITPKC, DPYSL4, ALKBH5, TPM3, EFCAB14, TMPRSS3, FAM3C, TIGD1, SURF6, APP, CA11, XPO5, RUBCNL, MYO1D, ASPM, NDST1, GCM2, NAV2, MSTO1, LRRC23, IL32, LCNL1, OXTR,
TMEM171, WNT2, CTTNBP2NL, IGF1R, FZD10, CRYBG2, R3HCC1, SLC2A13, IFT25, TMEM109, EDC4, RAB3GAP1, PLCL1, ARMC7, SNRPD1, GSR, MUL1, ACAD9, ZP4, TTC24, RAD51AP2, NTAN1, ANKRD10, LLGL1, B9D2,
GPC5, COG6, ANXA2R, RNF216, DDX24, RPS6KA3, ACOX1, TNNI1, TRPC6, ASAP2, CCDC186, SSR4, FAM170B, NBPF4, DHRS7, IRS2, KPNB1, ZNF205, OR4C3, FHL5, PLPPR2, TRIM5, CTDSP2, PAM, POLR3B,
DHX30, SMIM20, CT45A2, SETD3, AZIN1, ADAMTS4, EPYC, EIF3M, B4GALT7, CUEDC2, SLN, ZNF474, CD55, ZFAND5, LRRC37A3, MKNK2, DNMT3L, RIPK2, TMEM115, REDIC1, PDK2, MOGAT3, PLSCR5, ELF3, TAF13,
TRIM43, RAD9A, PARD3, ZSWIM8, TOMM6, MORN3, TCERG1, DHRS7B, LATS1, ZNF70, CNKSR3, ZNF37A, HTRA3, TNKS, YPEL2, AKAP14, RAB11A, TBR1, LDLRAD3, GART, GDI1, DNPH1, GPD1L, CAMK4, CARD14,
EPC2, SFT2D1, ODC1, EIF2AK4, DCTN1, ARB2A, ANKRD31, ARL4C, DNAJA2, SFXN5, LOC285095, PRMT8, TMEM74B, ADIG, TACR2, GLTP, EOLA1, METTL21C, ADI1, SPIRE2, HARS1, MTMR3, CTNNA1, DIS3L, RIC8B,
TESC, QRICH1, KLK13, TRMT2B, CPNE5, CRABP1, BTF3L4, RPN2, ABRAXAS2, ANKUB1, TMEM106C, ZNF672, LMBR1, PRR15L, OGT, IKZF3, ADAM9, AK7, RIMOC1, AREG, GIMAP6, ALG8, CSDE1, STARD6, CDON,
COPZ2, EXOG, SERPINB5, MEIOC, SEPTIN11, FEZ2, SRSF1, SFSWAP, CCDC110, EML1, ALG12, NPRL3, INKA2, CXCR5, TPRG1L, DTNB, CASP9, TNRC18, SEC24A, SOX17, C5orf15, FZD1, SLC6A17, ARHGAP42, FAM171A1,
SIX1, SAP30, CDC123, FASTKD1, HSD3B2, JARID2, ZNF487, PRKAR2B, LIPJ, MIF4GD, LFNG, A4D104, KLHDC8A, ZSCAN12, RAB23, CCDC154, HABP4, MTURN, U2AF1L4, CIZ1, PRSS23, DNAAF11, LCA5, SEPTIN9, SDCBP,
BOLA3, MTIF2, TM2D1, PITPNM1, TMEM92, PLD1, ATP6V1B2, STRA13, PCGF5, UBFD1, CNIH2, NCK1, NRBP1, PITX1, RPA3, HSPA12B, NMT2, TSC1, C1orf54, HADHA, BIN3, CPNE7, GRB10, MPPE1, SEC63,
CCDC167, MOS, EEF1AKMT1, POM121L12, ZNF649, CCKBR, SNCA, TMEM61, RNF115, NDUFAF1, CYTH2, FUOM, DNAAF10, CAPZA2, PBK, ZMYND10, SAMD7, ACTR5, GARIN4, ANGEL2, ARSA, HAPLN3, LINC02868, BCL2L15, SVBP,
M1AP, HRAS, ZNF747, PSPN, EFNA5, WRN, EXOC8, SGMS1, RPGRIP1, ZNF304, GNB1, TSTD1, DOK1, ZC2HC1C, JTB, LCOR, GBGT1, CAMSAP1, ATP5ME, DDX43, PTGES3L-AARSD1, ACTA2, APOBEC3G, RTN4IP1, MGAT5B,
FAU, PSMG2, RAB11FIP1, GGT5, EDARADD, NOB1, FAM135A, RTP3, TIGD6, LRRC8C, DENND6B, IL3RA, C6orf58, TMEM74, HSD17B2, SCGB2B2, XRCC4, RGS3, ZNF318, MVB12A, UBE4A, DGKZ, MXRA8, MAP4K1, METTL25B,
LIPK, EIF4ENIF1, CALCOCO1, TBP, PALB2, DZIP1L, CIBAR1, KPNA7, ZNF445, SYT7, ARRDC1, UTP4, POTEB, CHPT1, PRAC1, P4HA1, AKAP1, CDPF1, LRRC61, SLC26A8, ASPN, SSX5, CTNNB1, CEP55, U2AF2,
SBK2, GLT6D1, IKBKB, MKLN1, SMIM7, ILRUN, TBC1D31, CCDC191, PKIG, MAPK7, GTF2F2, MYLK2, MCTP2, ATP7A, TM6SF1, TTN, DSPP, ACOT8, KIF18A, FAM186A, MTHFS, DLG2, GDF10, EPB41L1, PMS1,
EMX1, HSPBP1, ZMPSTE24, CDK17, ACTMAP, KCTD11, TBX4, STAT1, DENND3, GPC6, CFAP144, LYPLA1, NWD1, BPNT2, POGLUT2, LYSMD4, HOXB1, OLFM2, PRKD3, ARHGAP22, BAG3, CLDND1, PDLIM5, RSBN1L, BIN1,
IKZF2, TAOK1, DDX49, GLB1L2, ALDH1A2, PVRIG, MVK, UPF1, BPGM, PALM, RIC8A, SAR1B, RBM45, SDHAF4, OGFR, ZSWIM6, GIPC2, CHST4, CMC2, ATP10D, HEATR5B, NAA25, SPG21, MTPN, C6ORF50,
SH3GL2, PEX39, USP14, RAD21L1, TSR1, SLC38A4, PEX11B, SMCR8, SLC16A4, MCM10, NPIPA3, HTT, GOLM1, DHRS12, CARS2, GRIPAP1, AP4E1, ASPDH, PLBD2, CCT5, MCM3, PLK5, ANKS3, SAP30BP, HDAC2,
SOCS6, SUSD2, FAM47B, MRNIP, THAP4, CDC50A, CD59, GPBP1L1, KIF22, ZIC4, PCYT1A, SEC31B, GATAD2B, COL22A1, MKS1, INPP5A, DYNAP, PPIA, SEPTIN14, RRN3, OBI1, AGBL1, DPY30, RABGGTA, CEP170B,
CCKAR, HSDL2-AS1, GLB1, MIS18BP1, LACTB, ACLY, SEC24D, CDC20B, GGH, CHLSN, CCNDBP1, SLC37A1, ALS2CL, RASGRP4, NACC2, NUBPL, ZBTB39, RELB, CPNE2, CLHC1, ID3, SLC35B4, MRTO4, YI025, TBC1D26,
NARS2, C3orf70, CSNK1G1, COX6A1P2, DYNC1LI1, PRRG4, LRRC75A, SCO2, ZNF786, C3orf62, VIRMA, RADX, TNIP2, ACAA1, NAPSA, UFL1, SGMS2, TMEM156, NIPAL3, ANP32A, MMP26, TRIM33, TDRD1, DHX34, FBXO5,
VGLL3, CACFD1, RPL30, MSMB, OCIAD1, RNF187, SPAG17, TUBG1, MAK16, FAH, CCS, TBC1D2, KRT76, NAA35, PKMYT1, GRAMD2A, POMGNT1, N4BP2L2, CCDC152, MAST4, CREB3L4, PFN2, DLGAP5, UGT8, C9JYP6,
FBXL14, PLXDC1, GK2, ACE, ZNF623, DUOXA2, DCP1B, LOXL1, ATP6V0B, AMBRA1, ANKRD35, SNX27, EXOSC1, RUFY3, RAB3IP, GBP5, RAB9B, TICAM1, PIN4, COPZ1, BLACE, TOP2B, ATF4, S100A14, SLC15A1,
METTL9, CHCHD4, SAV1, DLGAP1, H2AC25, YWHAZ, UQCC4, PCGF3, ARHGEF18, DEXI, AGPAT4, TST, MEIS1, PLEKHA6, DNAJC24, RAD50, GCN1, KCNA4, URM1, MOB4, MAPK8IP1, ZNF200, GALM, SCML2, ISOC2,
PPP2R5B, FAM27B, HDAC9, DYNC1H1, NUP62, NOPCHAP1, LZTFL1, SIGLECL1, C19orf38, FOSB, GTF2E1, ANAPC1, IFNGR1, ZNF19, ZNF777, PPCDC, RAB6B, SDHAF3, SPATA45, LEP, ZNRD2, IGFBP5, IFNA8, TERB2, TIMM10,
FBXO42, SEC61A1, SLC6A8, RAD1, TMEM165, ADGRF1, KIF1B, TCEAL2, SMYD2, ZMYM5, ART1, TEX9, IGFBP6, ZNF776, SLITRK1, CIMAP2, TP53, TRMT9B, PLTP, ZNF639, CCDC144NL, EMC1, ATP5MJ, ZNF461, ADAMTS10,
FAM9C, CCDC170, ZNF229, FAM24B, ETHE1, ACTB, SCAND1, CRACDL, CLK2, ZNF71, ZNF414, LNX2, WDR24, PTF1A, IRS1, IL6ST, HYPK, NOP16, PROC, LRRK2, IRF2BP2, CYB5D2, HEPH, RBM3, DPM3,
IL15, ARHGAP31, MTREX, ARL14EP, SH3PXD2A, KHDC3L, UBE2QL1, RPL36, USP17L2, LAMB2, RPL34, CYSTM1, TMEM37, PRELID1, PLCH1, S100A1, RANBP3, ZNF582, CDK6, ADGRG3, TXK, C1QBP, MRPS31, TUBD1, CENATAC,
MRM1, ZNF480, DCXR, POU6F1, SLC16A9, HAND2, C19orf33, AGMO, PAGE3, STMN4, NDUFB2, CDIP1, SRD5A1, ROPN1, DDX55, GPATCH2L, MAP1S, CCDC136, UFD1, ZBED4, ADRB2, MZT2A, DEPTOR, TAF12, DNALI1
